Organism: Rattus norvegicus
Source: Alliance of Genome Resources disease annotations
Evidence codes: IEA electronic annotation

Associated genes (1):
- Col12a1 (collagen type XII alpha 1 chain): implicated via orthology, IEA based on COL12A1 (Hsa)

Disease: Ullrich congenital muscular dystrophy 2
An Ullrich congenital muscular dystrophy characterized by joint hypermobility, proximal contractures, and muscle weakness precluding ambulation that has material basis in homozygous mutation in the COL12A1 gene on chromosome 6q.
Identifier: DOID:0060948
Synonyms: UCMD2
Parent terms: is a Ullrich congenital muscular dystrophy
